# ADNP2 (ADNP homeobox 2)

Organism: Homo sapiens
Source: ChEA3 tissue library, upper GI
Content: genes co-expressed with the factor in samples of this tissue

Co-expressed genes (300):
HMGB1P37 SOCS5P2 RP11-158I3.1 OR1N2 C16orf78 GDPD4 RP11-299H22.3 LRRC72 RP4-535B20.2 SPTSSB SLC12A3 RPL21P71 RP11-864G5.1 HLA-DOA MROH9 RPL23AP49 STAP1 RPL7P24 LHFPL3 DPPA2 ZNF728 TNRC18P2 APOBEC4 SYNPR AC092155.1
OR7A5 RTL8B GRIK4 KCNA1 CHAMP1 KB-67B5.12 TFCP2 PTPRVP SLC13A1 TRIM36 CBL MTND5P10 DDX54 CDK5RAP1 C11orf97 PCDHGA9 COL20A1 AXDND1 LRRC3B ZNF317 OTUB2 CCDC40 ZNF28 RP11-432B6.3 AC005480.1
PUS7 RP11-717K11.2 EVA1A RP11-745O10.4 GREB1 MFF PLCB4 ZNF18 SLC8A3 RAB38 NDUFB5P1 BEND3P1 NKAPL TMC8 MRRF BMP8B R3HDM2P2 MAPK8IP2 PCDHAC1 WNT9A ACOT2 CCDC141 NIPSNAP2 POLR3C ZBTB26
DMRTC1 KCNQ2 GPN2 IFNW1 RCBTB1 AKAP14 FHL3 CCDC137 DYDC2 STON2 RP3-393P12.1 C3orf62 CFAP77 MTCL2 PPFIA3 AC005176.2 HSP90AA2P JAM2 TAPBPL LHX9 NFAM1 PTGES3L TEX26 CPVL BEND4
AP3M1 RP5-890O15.3 PPP2R2A MFN1 LRRC55 KLHDC9 RP4-581O6.1 MTND2P8 RP11-511H9.3 DET1 KCTD2 DUSP19 ZMYND11 KIF5A ZHX1 BRMS1L RGS17 SOX10 GSK3A THRB MYPN DDX50 ALKBH5 TSLIG3B SUMO3
RP11-119H12.1 RYK SDR16C5 LMO2 AC083899.1 DMRTC1B AC010646.3 MCUB FPGT SERPINB8 PRKACB TP53BP2 AIFM2 RP1-199J3.5 KLC4 PMP2 IQCC CDS1 STK40 SNURF RPL7P6 CTB-134H23.3 HYI M6PR KEAP1
CTD-2287O16.1 RPUSD4 VPS26B MAPK14 CEP63 CADM4 AC093106.4 ITGB8 LSM10 KIF1B PREX1 CBLL1 CACNG2 ZDHHC21 ZNF578 HRG WNT2 ADISSP ANKRD27 KRT42P ZPBP2 GRAMD2A HACD1 TSPAN31 GPATCH4
MB21D2 TAOK2 ANKLE1 DDHD2 PRODH KIAA0319 SAXO4 LFNG DYNC1LI1 CTXND1 CTXN1 DMBX1 PDE9A GGN SGCA GTF2A2 ANKRD17 U2AF2 MEMO1 PREB REST RAC2 LGALSL FAM197Y9 GRPEL1
AC093698.1 GLRX2 ZNF800 ARMC1 WDR82 TICAM2 WDR5B MYOCD POP5 ZNF358 STX1A LIG1 FAM120AOS ZSWIM5P2 RAPGEF1 CHMP2B NRAS LEMD3 NR1H2 RNF126 KIF5C RBM3 WNK1 TLR3 UBL4A
SF3B4 STAT6 SNRPA RPL7P23 RP11-326C3.16 ZNF543 ATP10D TBL3 SKP2 PAIP1P1 CTD-2063L20.1 UBALD1 ARHGEF18 GYPE FYTTD1 NAP1L3 ZFAND6 PPIAP6 SLC4A1APP2 RP11-467J12.3 TOMM20L FAM241B TC2N TATDN2 RP11-552E4.3
CCDC51 MCM5 ITPRID1 ADPRH PCDH15 CELF1 PIK3R5 DPH1 RAC1P4 VPS18 PRDM14 TRMU ACE SH3BP5L SEPSECS CDKN2A PXDC1 FBL AC091493.1 MRPL49P1 AC009362.2 GAPDHP44 ATMIN SRBD1 AP1G1
VTI1B ZNF319 AC004938.5 NSD2 GSTA2 CERS3 MOB3A FAIM TRIL IP6K1 S1PR3 DMRTA2 RP1-228P16.7 MTCYBP3 FAH PHLDA3 RBL1 PCP2 RPL7AP65 EXOSC10 TET2 ZNF831 CIAO1 TTLL11 RAB39A
